Gene list: pp2a
Species: Homo sapiens
Database: Harmonizome dataset GeneRIF Biological Term Annotations
Set type: biological term
Association: gene-biological term associations from literature-supported statements describing functions of genes
Measurement: association by literature curation

Genes (180):
ADAM17, AKT1, AKT2, ALDH1L1, ANP32A, APC, APOE, APPL1, AR, ARR3, ARRB2, ATM, ATXN1, AURKA, AURKB, BAK1, BTRC, CAMK2A, CAMK2G, CAMK4, CASP3, CCNG2, CD247, CDC6, CDK1,
CDKN1B, CFL1, CFTR, CIP2A, CSNK1E, CTNNB1, CXCL8, CYLD, DAB2IP, DAPK1, DCK, DUSP1, ELF1, ERBB2, ERBB4, FASN, FCP1, FGFR1, FOXO1, FOXO3, FRAT2, GAK, GARS1, GNA12, GSK3B,
HDAC3, HDAC4, HDAC5, HDAC7, HSPB1, HUNK, IGBP1, IGF1, IKBKB, IKZF1, IL2RA, IL2RB, IL2RG, INS, IPO9, IQGAP1, ITGA2B, ITGB1, ITGB3, JAK3, KIF2C, LCMT1, LEF1, LHCGR, MAD2L1,
MAP2K1, MAP2K2, MAP3K3, MAP3K5, MAP3K7, MAPK1, MAPK14, MAPK3, MAPK8, MAPKAPK2, MAPRE1, MAPT, MARCKS, MET, MLXIPL, MYC, NCAPD3, NCOA3, NEDD9, NFKB1, NMNAT2, NOS2, NOTCH1, PAFAH1B1, PARP1,
PHF20, PIN1, PLAAT3, PLCL1, PPA2, PPARA, PPME1, PPP1CA, PPP1CB, PPP2CA, PPP2R1A, PPP2R1B, PPP2R2A, PPP2R2B, PPP2R2C, PPP2R2D, PPP2R3A, PPP2R5A, PPP2R5C, PPP2R5D, PPP2R5E, PPP6C, PRKAB1, PRKCA, PRKCD,
PRKD2, PTEN, PTGS2, PTH, PTPA, PTPN1, PTTG1, RACGAP1, RACK1, RAF1, RALA, RAPGEF1, RB1, RBL1, RBL2, RBM17, RELA, RPS3, RPS6KB1, RXRA, SEMA3A, SET, SGO1, SGO2, SKP1,
SLBP, SMAD2, SMAD3, SNCA, SP1, SPHK1, SPRY2, SRC, SREBF1, STAT3, STAT5A, STAT5B, STAT6, STK24, STRN, STRN3, SYNM, TERT, TGFB1, TIPRL, TNF, TNFSF10, TNFSF12, U2AF2, UNC5B,
VCP, WNT1, XRCC5, XRCC6, YWHAQ
